common variable immunodeficiency 11
Mus musculus, Alliance of Genome Resources disease annotations

A common variable immunodeficiency that has material basis in homozygous mutation in the IL21 gene on chromosome 4q27.

Identifier: DOID:0081153
Synonyms: CVID11; IMMUNODEFICIENCY, COMMON VARIABLE, 11
Parent terms: is a autosomal recessive disease; is a common variable immunodeficiency
Evidence codes: IEA electronic annotation

Associated genes (1):
- Il21 (interleukin 21): implicated via orthology, IEA based on IL21 (Hsa)
